Organism: Schizosaccharomyces pombe
Source: Gene Ontology annotations
Aspect: biological process
Evidence codes: EXP inferred from experiment; IC inferred by curator; IDA direct assay; IMP mutant phenotype; NAS non-traceable author statement

Genes annotated directly (15):
- arp1 (centractin family actin-like protein Arp1): involved in, IMP PMID:25736293; NAS PMID:25736293
- arp10 (actin-like protein Arp10): involved in, IC
- ase1 (antiparallel microtubule cross-linking factor Ase1): involved in, IMP PMID:15647375
- dhc1 (dynein heavy chain, minus-end directed microtubule motor Dhc1): involved in, IMP PMID:11907273; IDA PMID:19385717
- dic1 (meiotic dynein intermediate chain Dic1): involved in, IMP PMID:15509865; IMP PMID:20298435
- dlc1 (dynein light chain Dlc1): involved in, IMP PMID:11907273
- dlc2 (dynein light chain Dlc2): involved in, IC
- dli1 (meiotic dynein intermediate light chain Dli1/Dil1): involved in, IMP PMID:20298435; IMP PMID:20404563
- jnm1 (dynactin complex subunit dynamitin): involved in, IMP PMID:25736293; NAS PMID:25736293
- mal3 (microtubule-binding protein Mal3): involved in, IMP PMID:24196444
- mcp6 (horsetail movement protein Hrs1/Mcp6): involved in, IMP PMID:15654021; IMP PMID:16111942
- mto1 (gamma tubulin complex linker Mto1): involved in, IMP PMID:24196444
- mug5 (protein mug5): involved in, IMP PMID:25736293; NAS PMID:25736293
- myo1 (myosin I myo1): involved in, EXP (happens during meiotic prophase I) PMID:28292899
- ssm4 (dynactin microtubule-binding subunit, p150-Glued Ssm4): involved in, IMP PMID:15509865; NAS PMID:25736293

Complexes and other annotated entities (1):
- Dynactin complex: involved in, NAS PMID:25736293

Further genes annotated to more specific terms (1):
- num1 (dynein-anchoring factor Num1)

GO term: dynein-driven meiotic oscillatory nuclear movement
Oscillatory movement of the nucleus involved in meiosis I. This oscillatory movement is led by an astral microtubule array emanating from the spindle pole body, and driven by the microtubule motor cytoplasmic dynein.
Identifier: GO:0030989
Synonyms: HNM; horsetail movement; horsetail nuclear movement
Parent terms: is a nuclear migration along microtubule; is a meiotic cell cycle process; part of meiosis I
Child terms with annotated genes: horsetail-astral microtubule organization (3)
